Gene list: progressive visual loss
Species: Homo sapiens
Database: Harmonizome dataset HPO Gene-Disease Associations
Description: A reduction of previously attained ability to see. (Human Phenotype Ontology, HP_0000529)
Link: http://compbio.charite.de/hpoweb/showterm?id=HP:0000529
Set type: phenotype
Association: gene-phenotype associations by mapping disease genes to disease phenotypes
Measurement: association by data aggregation

Genes (29):
ATXN7, BRAF, C19orf12, CDHR1, CFH, CHM, CLN3, CLN5, CLN6, CLN8, DCN, LRP2, MERTK, MFN2, NEU1, PCYT1A, PITPNM3, PNPLA6, PPT1, PROM1, PRPS1, RP1L1, RS1, SEMA4A, SOST,
TGFBI, TNFRSF11A, TPP1, TREX1
